regulation of T cell mediated immune response to tumor cell
Rattus norvegicus, Gene Ontology annotations

Any process that modulates the frequency, rate, or extent of a T cell mediated immune response to tumor cell.

Identifier: GO:0002840
Synonyms: regulation of T cell mediated immune response to tumour cell; regulation of T lymphocyte mediated immune response to tumor cell; regulation of T-cell mediated immune response to tumor cell; regulation of T-lymphocyte mediated immune response to tumor cell
Parent terms: is a regulation of T cell mediated immunity; is a regulation of immune response to tumor cell
Regulates: regulates T cell mediated immune response to tumor cell
Child terms with annotated genes: negative regulation of T cell mediated immune response to tumor cell (11); positive regulation of T cell mediated immune response to tumor cell (11); regulation of T cell tolerance induction to tumor cell (2); regulation of T cell mediated cytotoxicity directed against tumor cell target (5)
Aspect: biological process
Evidence codes: ISO sequence orthology; ISS sequence or structural similarity

Genes annotated directly (1):
- Hmgb1 (high mobility group box 1): involved in, ISS; ISO

Further genes annotated to more specific terms (24):
- Il4i1 (interleukin 4 induced 1)
- Klhl22 (kelch-like family member 22)
- RT1-Db1 (RT1 class II, locus Db1)
- Hspa1a (heat shock protein family A (Hsp70) member 1A)
- Btla (B and T lymphocyte associated)
- Tnfrsf14 (TNF receptor superfamily member 14)
- Fbxo38 (F-box protein 38)
- Pdcd1 (programmed cell death 1)
- Hspd1 (heat shock protein family D (Hsp60) member 1)
- Prkaa1 (protein kinase AMP-activated catalytic subunit alpha 1)
- Ywhag (tyrosine 3-monooxygenase/tryptophan 5-monooxygenase activation protein, gamma)
- Hspa1b (heat shock protein family A (Hsp70) member 1B)
- Ufl1 (Ufm1-specific ligase 1)
- Usp5 (ubiquitin specific peptidase 5)
- Ahr (aryl hydrocarbon receptor)
- 4930438A08Rikl (RIKEN cDNA 4930438A08 gene like)
- Cd24 (CD24 molecule)
- Muc4 (mucin 4, cell surface associated)
- Mapk3 (mitogen activated protein kinase 3)
- Lag3 (lymphocyte activating 3)
- Lao1 (L-amino acid oxidase 1)
- Mr1 (major histocompatibility complex, class I-related)
- Cd274 (CD274 molecule)
- Slc22a13 (solute carrier family 22 member 13)
